Gene set: PMC7103059 F3
Species: Homo sapiens
Database: Enrichr library PFOCR Pathways 2023
Study: PMC7103059
Set type: genes read from a pathway figure of a published paper
Resource: https://pfocr.wikipathways.org/

Genes (10):
CD28, CD80, CD86, FOS, MAK, MITF, MMP9, SRC, TRAF2, TRAF6
